congenital nongoitrous hypothyroidism 1
Homo sapiens, Rat Genome Database disease ontology annotations

A congenital hypothyroidism that has material basis in mutation in the TSHR gene on chromosome 14q31.

Identifier: DOID:0070126
Synonyms: CHNG1; HYPOTHYROIDISM DUE TO TSH RECEPTOR MUTATIONS; Hypothyroidism, Nonautoimmune
Parent terms: is a autosomal recessive disease; is a Congenital Nongoitrous Hypothyroidism
Evidence codes: EXP inferred from experiment; IAGP association of genotype and phenotype

Genes annotated directly (1):
- TSHR (thyroid stimulating hormone receptor): EXP from CTD; IAGP from OMIM
